Compound: PD119550
Species: Homo sapiens
Database: Probes & Drugs

Targets (7):
- MMP1 (matrix metallopeptidase 1): biochemical pActivity 5.34
- MMP13 (matrix metallopeptidase 13): biochemical pActivity 9.3
- MMP14 (matrix metallopeptidase 14): biochemical pActivity 7.04
- MMP2 (matrix metallopeptidase 2): biochemical pActivity 9.7
- MMP3 (matrix metallopeptidase 3): biochemical pActivity 7.75
- MMP7 (matrix metallopeptidase 7): biochemical pActivity 5.52
- MMP9 (matrix metallopeptidase 9): biochemical pActivity 8.0
